Organism: Homo sapiens
Source: Alliance of Genome Resources disease annotations
Evidence codes: IAGP association of genotype and phenotype

Associated genes (1):
- BCL10 (BCL10 immune signaling adaptor): implicated, IAGP

Disease: immunodeficiency 37
A combined T cell and B cell immunodeficiency characterized by hypogammaglobulinemia with profoundly reduced memory B cells and memory T cells and increased numbers of circulating naive lymphocytes that has material basis in homozygous or compound heterozygous mutation in the BCL10 gene on chromosome 1p22.3.
Identifier: DOID:0111939
Synonyms: IMD37
Parent terms: is a autosomal recessive disease; is a combined T cell and B cell immunodeficiency
